Eye-retina horizontal cell
Homo sapiens, Harmonizome dataset Tabula Sapiens Gene-Cell Associations

retina horizontal cell from eye associated with CL_0000745 (Tabula Sapiens)

Set type: cell type
Association: gene-cell type associations by differential expression of gene across cell types
Measurement: gene expression by RNA-seq

Genes (100):
- CALB1 (calbindin 1)
- CNTNAP2 (contactin associated protein 2)
- NRL (neural retina leucine zipper)
- PDE6A (phosphodiesterase 6A)
- ROM1 (retinal outer segment membrane protein 1)
- RIMS2 (regulating synaptic membrane exocytosis 2)
- AIPL1 (AIP like 1 HSP90 co-chaperone)
- TTN (titin)
- CRX (cone-rod homeobox)
- TPM1 (tropomyosin 1)
- GUCA1B (guanylate cyclase activator 1B)
- PEBP4 (phosphatidylethanolamine binding protein 4)
- NEFH (neurofilament heavy chain)
- HBA2 (hemoglobin subunit alpha 2)
- NR2E3 (nuclear receptor subfamily 2 group E member 3)
- MGARP (mitochondria localized glutamic acid rich protein)
- EEF1A2 (eukaryotic translation elongation factor 1 alpha 2)
- PCP4 (Purkinje cell protein 4)
- TAGLN3 (transgelin 3)
- CRABP1 (cellular retinoic acid binding protein 1)
- CSTB (cystatin B)
- PDZK1 (PDZ domain containing 1)
- DRD4 (dopamine receptor D4)
- RCVRN (recoverin)
- ATP6V1G2 (ATPase H+ transporting V1 subunit G2)
- NEBL (nebulette)
- SLC25A4 (solute carrier family 25 member 4)
- APOC1 (apolipoprotein C1)
- LAPTM4B (lysosomal protein transmembrane 4 beta)
- ATP1B2 (ATPase Na+/K+ transporting subunit beta 2)
- PKIA (cAMP-dependent protein kinase inhibitor alpha)
- MLLT11 (MLLT11 transcription factor 7 cofactor)
- PHYHIPL (phytanoyl-CoA 2-hydroxylase interacting protein like)
- PIWIL1 (piwi like RNA-mediated gene silencing 1)
- CRYAB (crystallin alpha B)
- GSTM3 (glutathione S-transferase mu 3)
- PFKP (phosphofructokinase, platelet)
- AKR1B1 (aldo-keto reductase family 1 member B)
- PRPH2 (peripherin 2)
- IMPG2 (interphotoreceptor matrix proteoglycan 2)
- EMC10 (ER membrane protein complex subunit 10)
- LRRC39 (leucine rich repeat containing 39)
- CACNB2 (calcium voltage-gated channel auxiliary subunit beta 2)
- LPCAT1 (lysophosphatidylcholine acyltransferase 1)
- C1QTNF4 (C1q and TNF related 4)
- PEG10 (paternally expressed 10)
- SLC12A5 (solute carrier family 12 member 5)
- WDR72 (WD repeat domain 72)
- RORB (RAR related orphan receptor B)
- CDH2 (cadherin 2)
- GNGT1 (G protein subunit gamma transducin 1)
- PRSS35 (serine protease 35)
- NEFM (neurofilament medium chain)
- TMOD1 (tropomodulin 1)
- S100A1 (S100 calcium binding protein A1)
- C1QL1 (complement C1q like 1)
- MDH1 (malate dehydrogenase 1)
- LRRC49 (leucine rich repeat containing 49)
- ZFR2 (zinc finger RNA binding protein 2)
- MTUS2 (microtubule associated scaffold protein 2)
- CRYM (crystallin mu)
- DNAJC6 (DnaJ heat shock protein family (Hsp40) member C6)
- CEND1 (cell cycle exit and neuronal differentiation 1)
- SC5D (sterol-C5-desaturase)
- TULP1 (TUB like protein 1)
- CTSV (cathepsin V)
- NCAM1 (neural cell adhesion molecule 1)
- TTYH1 (tweety family member 1)
- CAMK2N2 (calcium/calmodulin dependent protein kinase II inhibitor 2)
- NAT14 (N-acetyltransferase 14 (putative))
- TRH (thyrotropin releasing hormone)
- CNGB1 (cyclic nucleotide gated channel subunit beta 1)
- TMEM158 (transmembrane protein 158)
- STAC2 (SH3 and cysteine rich domain 2)
- DENND5B (DENN domain containing 5B)
- REEP2 (receptor accessory protein 2)
- PAX6 (paired box 6)
- PDLIM5 (PDZ and LIM domain 5)
- BDH2 (3-hydroxybutyrate dehydrogenase 2)
- FRMD3 (FERM domain containing 3)
- CCDC28B (coiled-coil domain containing 28B)
- DNAJC12 (DnaJ heat shock protein family (Hsp40) member C12)
- DECR2 (2,4-dienoyl-CoA reductase 2)
- LIX1 (limb and CNS expressed 1)
- MT1G (metallothionein 1G)
- FTL (ferritin light chain)
- ENO2 (enolase 2)
- QDPR (quinoid dihydropteridine reductase)
- RNF208 (ring finger protein 208)
- APOE (apolipoprotein E)
- MYL9 (myosin light chain 9)
- PPP1R1A (protein phosphatase 1 regulatory inhibitor subunit 1A)
- CERKL (CERK like autophagy regulator)
- ARHGAP42 (Rho GTPase activating protein 42)
- MEIS2 (Meis homeobox 2)
- BRSK2 (BR serine/threonine kinase 2)
- MORN4 (MORN repeat containing 4)
- RIMKLA (ribosomal modification protein rimK like family member A)
- FRMPD1 (FERM and PDZ domain containing 1)
- PTN (pleiotrophin)
